# lytic

Organism: Homo sapiens
Source: Harmonizome dataset GeneRIF Biological Term Annotations
Set type: biological term
Association: gene-biological term associations from literature-supported statements describing functions of genes
Measurement: association by literature curation

Genes (121):
- ACTR2 (actin related protein 2)
- ACTR3 (actin related protein 3)
- ADRB2 (adrenoceptor beta 2)
- AKT1 (AKT serine/threonine kinase 1)
- ALYREF (Aly/REF export factor)
- APOA1 (apolipoprotein A1)
- APOL1 (apolipoprotein L1)
- ATM (ATM serine/threonine kinase)
- BMP2 (bone morphogenetic protein 2)
- BMP4 (bone morphogenetic protein 4)
- BMP7 (bone morphogenetic protein 7)
- C5 (complement C5)
- C7 (complement C7)
- CAMP (cathelicidin antimicrobial peptide)
- CASP7 (caspase 7)
- CBL (Cbl proto-oncogene)
- CCL16 (C-C motif chemokine ligand 16)
- CD200R1 (CD200 receptor 1)
- CD244 (CD244 molecule)
- CD2AP (CD2 associated protein)
- CD74 (CD74 molecule)
- CDK2 (cyclin dependent kinase 2)
- CDKN1A (cyclin dependent kinase inhibitor 1A)
- CEBPA (CCAAT enhancer binding protein alpha)
- CEBPB (CCAAT enhancer binding protein beta)
- COL1A1 (collagen type I alpha 1 chain)
- CTCF (CCCTC-binding factor)
- DAXX (death domain associated protein)
- DHRS9 (dehydrogenase/reductase 9)
- DIAPH1 (diaphanous related formin 1)
- DKK1 (dickkopf Wnt signaling pathway inhibitor 1)
- DNAJB6 (DnaJ heat shock protein family (Hsp40) member B6)
- DOCK8 (dedicator of cytokinesis 8)
- DYNLL1 (dynein light chain LC8-type 1)
- EGR1 (early growth response 1)
- EIF4B (eukaryotic translation initiation factor 4B)
- FOS (Fos proto-oncogene, AP-1 transcription factor subunit)
- GPLD1 (glycosylphosphatidylinositol specific phospholipase D1)
- GZMB (granzyme B)
- H4C16 (H4 histone 16)
- HCST (hematopoietic cell signal transducer)
- HDAC1 (histone deacetylase 1)
- HDAC2 (histone deacetylase 2)
- HGF (hepatocyte growth factor)
- HPR (haptoglobin-related protein)
- IFNA1 (interferon alpha 1)
- IFNG (interferon gamma)
- IL15 (interleukin 15)
- IL17A (interleukin 17A)
- IL17F (interleukin 17F)
- IL2 (interleukin 2)
- IL6 (interleukin 6)
- IRF4 (interferon regulatory factor 4)
- IRF7 (interferon regulatory factor 7)
- JDP2 (Jun dimerization protein 2)
- JUN (Jun proto-oncogene, AP-1 transcription factor subunit)
- KAT5 (lysine acetyltransferase 5)
- KLRK1 (killer cell lectin like receptor K1)
- LAMP1 (lysosome associated membrane protein 1)
- LMNA (lamin A/C)
- MAP3K8 (mitogen-activated protein kinase kinase kinase 8)
- MAP4K4 (mitogen-activated protein kinase kinase kinase kinase 4)
- MET (MET proto-oncogene, receptor tyrosine kinase)
- MIR138-1 (microRNA 138-1)
- MIR150 (microRNA 150)
- MIR190A (microRNA 190a)
- MIR200B (microRNA 200b)
- MIR320D1 (microRNA 320d-1)
- MIR429 (microRNA 429)
- MIR498 (microRNA 498)
- MMP7 (matrix metallopeptidase 7)
- MMP9 (matrix metallopeptidase 9)
- MYH9 (myosin heavy chain 9)
- NAP1L1 (nucleosome assembly protein 1 like 1)
- NCR1 (natural cytotoxicity triggering receptor 1)
- NCR3 (natural cytotoxicity triggering receptor 3)
- NELFE (negative elongation factor complex member E)
- NF1 (neurofibromin 1)
- NFKB1 (nuclear factor kappa B subunit 1)
- NFYA (nuclear transcription factor Y subunit alpha)
- NOS2 (nitric oxide synthase 2)
- PABPC1 (poly(A) binding protein cytoplasmic 1)
- PLAT (plasminogen activator, tissue type)
- POU2F1 (POU class 2 homeobox 1)
- POU2F2 (POU class 2 homeobox 2)
- PPP3CA (protein phosphatase 3 catalytic subunit alpha)
- PRDM1 (PR/SET domain 1)
- PRF1 (perforin 1)
- PRKCD (protein kinase C delta)
- PRKCQ (protein kinase C theta)
- RAB27A (RAB27A, member RAS oncogene family)
- RAD21 (RAD21 cohesin complex component)
- RAD51 (RAD51 recombinase)
- RBPJ (recombination signal binding protein for immunoglobulin kappa J region)
- RECQL (RecQ like helicase)
- RPA2 (replication protein A2)
- RPS6KA1 (ribosomal protein S6 kinase A1)
- SET (SET nuclear proto-oncogene)
- SETD1A (SET domain containing 1A, histone lysine methyltransferase)
- SFTPB (surfactant protein B)
- SH2D1A (SH2 domain containing 1A)
- SIRT1 (sirtuin 1)
- SP1 (Sp1 transcription factor)
- SP110 (SP110 nuclear body protein)
- SRC (SRC proto-oncogene, non-receptor tyrosine kinase)
- STAT3 (signal transducer and activator of transcription 3)
- SUMO1 (small ubiquitin like modifier 1)
- TCF4 (transcription factor 4)
- TGFB1 (transforming growth factor beta 1)
- TLR4 (toll like receptor 4)
- TLR9 (toll like receptor 9)
- TOP1 (DNA topoisomerase I)
- TP53 (tumor protein p53)
- TRAF2 (TNF receptor associated factor 2)
- TYROBP (transmembrane immune signaling adaptor TYROBP)
- UNC13D (unc-13 homolog D)
- VTI1B (vesicle transport through interaction with t-SNAREs 1B)
- WIPF1 (WAS/WASL interacting protein family member 1)
- XBP1 (X-box binding protein 1)
- ZEB1 (zinc finger E-box binding homeobox 1)
- ZEB2 (zinc finger E-box binding homeobox 2)
